abnormal incidence of induced tumors
Mus musculus (genes given as human orthologs), Harmonizome dataset MPO Gene-Phenotype Associations

aberration from the normal frequency of tumor incidence induced by a carcinogen, mutagen or virus (Mammalian Phenotype Ontology, MP_0013151)

Link: http://www.informatics.jax.org/searches/Phat.cgi?id=MP:0013151
Set type: phenotype
Association: gene-phenotype associations from phenotyping studies of knockout mice
Measurement: association by various assays depending on phenotype

Genes (177):
CEBPA, PER2, NLRP6, UACA, EPHX1, IER3, CD226, FOLR1, CCNG1, NBN, CHEK2, TP53INP1, PLA2G4A, MPG, MGAT3, PLCE1, CD151, BUB1, GAST, ATG4C, MMP1, CEACAM1, GADD45A, KLF10, THBS2,
MAPK8, POLG, TGFBI, B3GNT6, PRKCH, MXI1, PTCH1, PTGER2, NFE2, IL6R, PLCL1, CDKN1A, CAV1, RHOB, DNAI7, TNFSF10, EIF2S2, FZR1, RALGAPA2, IP6K2, TP73, CCL13, BRCA2, SKI, IL23A,
CDKN2A, COP1, FOXN1, PTGER4, WIF1, ITGB1, MTF1, NDRG1, PGR, PTGER1, CEBPB, XPA, MYD88, CYP1B1, EPHA2, HMGN1, TREM1, LRIG2, MAP3K6, FOXM1, LYST, CD34, KRT10, SLC7A11, FGF22,
NEU3, TLR4, CYGB, SAMD9L, MAD2L1, DDB2, HRAS, FLCN, IFNAR1, CHFR, WWOX, MIF, TRPV1, PPARD, SPP1, ERRFI1, BRCA1, PRF1, IL6, MAP3K8, PTPRT, IL22, IL10, AHR, TRIM27,
CUL9, TERT, CDKN1B, RGPD1, IL22RA2, TERC, ARL6IP5, DMTF1, AR, AHRR, HIPK1, VHL, PPP2R1A, FPR2, IL12A, ASIP, BLM, PTGS2, CYLD, BUB3, PTEN, AGTR2, AFP, RALGDS, PMS2,
DEK, RAE1, UIMC1, ERCC8, STK11, HINT1, TP53, FHIT, EGR1, RASSF1, PPARG, PPARGC1A, CACFD1, SF1, XPC, IL12B, BUB1B, TIAM1, NCOA3, MMP11, POLH, TP53BP2, STAG1, PTPRJ, CYP1A2,
ERCC2, CYP2E1, PVR, PTP4A3, IRF1, IFNAR2, NIT1, TSC1, CDC25A, NFE2L2, PIK3CA, TGFBR2, CAT, CHORDC1, TNF, PAQR3, MMP19, NLRP12, HCST, COPS6, ERCC6, MSH2, BIN3, IL1R1, TREX2,
SKIL, APC
